iModulon: PrpR
Species: Escherichia coli K-12
Database: iModulonDB, PRECISE 278
Regulator: PrpR
Function: Propionate catabolism
Category: Carbon Source Utilization
Method: independent component analysis of RNA-seq profiles; genes with weights of opposite sign move in opposite directions

Genes (6):
- prpB (2-methylisocitrate lyase): weight +0.357
- prpC (2-methylcitrate synthase): weight +0.332
- prpD (2-methylcitrate dehydratase): weight +0.332
- prpE (propionyl-CoA synthetase): weight +0.252
- ptsI (PTS enzyme I): weight -0.214
- galP (galactose:H(+) symporter): weight +0.152
